Organism: Caenorhabditis elegans
Source: Gene Ontology annotations
Aspect: molecular function
Evidence codes: IBA biological aspect of ancestor; IPI physical interaction

Genes annotated directly (5):
- hmp-2 (Armadillo/beta-catenin-like repeat protein;Beta-catenin-like protein hmp-2): enables, IBA
- mdt-15 (Mediator of RNA polymerase II transcription subunit 15): enables, IPI with nhr-49 PMID:16651656; IPI with nhr-64 PMID:16651656
- wrm-1 (Armadillo repeat-containing protein wrm-1): enables, IPI with nhr-25 PMID:16890160; IBA
- swsn-3 (HMG box domain-containing protein): enables, IBA
- bar-1 (Beta-catenin/armadillo-related protein 1): enables, IBA

Further genes annotated to more specific terms (2):
hsp-90, nhr-6

GO term: nuclear receptor binding
Binding to a nuclear receptor protein. Nuclear receptor proteins are DNA-binding transcription factors which are regulated by binding to a ligand.
Identifier: GO:0016922
Synonyms: ligand-dependent nuclear receptor binding; nuclear hormone receptor binding
Parent terms: is a RNA polymerase II-specific DNA-binding transcription factor binding
Child terms with annotated genes: nuclear glucocorticoid receptor binding (2)
